periventricular nodular heterotopia
Xenopus laevis, Alliance of Genome Resources disease annotations

A congenital nervous system abnormality characterized by non proper migration of neurons during the early development of the fetal brain.

Identifier: DOID:0050454
Synonyms: bilateral periventricular nodular heterotopia; BPNH; familial nodular heterotopia; familial nodular heterotopias; NHBP; Periventricular Heterotopia
Parent terms: is a congenital nervous system abnormality; is a Malformations of Cortical Development, Group II
Child terms with annotated genes: periventricular nodular heterotopia 9 (2); periventricular nodular heterotopia 6 (1); periventricular nodular heterotopia 7 (2)
Evidence codes: IEA electronic annotation

Associated genes (4):
- arfgef2.S (ARF guanine nucleotide exchange factor 2 S homeolog): implicated via orthology, IEA based on ARFGEF2 (Hsa)
- flna.S (filamin A S homeolog): implicated via orthology, IEA based on FLNA (Hsa)
- flna.L (filamin A L homeolog): implicated via orthology, IEA based on FLNA (Hsa)
- arfgef2.L (ARF guanine nucleotide exchange factor 2 L homeolog): implicated via orthology, IEA based on ARFGEF2 (Hsa)

Further genes annotated to more specific terms (5):
- nedd4l.L (NEDD4 like E3 ubiquitin protein ligase L homeolog)
- nedd4l.S (NEDD4 like E3 ubiquitin protein ligase S homeolog)
- map1b.L (microtubule associated protein 1B L homeolog)
- map1b.S (microtubule associated protein 1B S homeolog)
- ermard.S (ER membrane-associated RNA degradation S homeolog)
